ZNF281 (zinc finger protein 281)
Homo sapiens, ChEA3 tissue library, heart

Content: genes co-expressed with the factor in samples of this tissue

Co-expressed genes (300):
RCN2, ZWILCH, PRPF40A, XRN2, IFT52, DDX52, SRP72, PRKCI, CAAP1, TAF1B, MTMR2, SKP2, EXOSC3, TGFBR1, ZNF391, SNX24, DCAF13, WDR43, SRPK1, HMGXB4, GMCL1, TOPORS, TIPIN, NUFIP1, NLN,
LDAH, NIP7, ENAH, TRIM59, TMEM39A, PAPSS1, SLC35B4, ARL6IP6, ZCCHC9, PPAT, DDX20, NUDT5, ZBTB24, PAWR, UMPS, CDK7, LRRC8D, BUB3, NPM1, C1GALT1, PWP1, NALF1, E2F3, RAD54B, PGM3,
ZBED4, BBS7, DDX31, SET, PGM2L1, DBF4, GULP1, TMA16, PPIL4, FBXO22, PUS3, ELOVL4, BAG4, USP27X, IARS1, SEC24A, GFPT1, ADAT2, ZKSCAN5, MAGOHB, RPGRIP1L, PDCL, ZNF215, SDAD1, DENR,
HAUS6, TPGS2, MYO6, PPIA, RAD18, GLB1L, ALG6, TMEM183A, CHD1L, CCDC174, TP53RK, CCT5, SHTN1, TMX1, DDX18, VANGL1, ALG2, ARHGEF35, ATMIN, ARL6IP1, RAN, TCP1, POP1, CHEK1, NUDCD2,
EML5, TLCD3A, FBXO36, ZC3H15, NUDT11, CYFIP1, TARS1, UTP3, ZNF561, PHAX, ZNF616, GNAQ, ERI1, THG1L, MAN2A1, DNAJC2, APTX, SLC25A17, YARS2, CWC22, ITGB3BP, BCAT1, TDG, TMEM60, ASH2L,
CNOT7, YEATS4, TLK1, PTBP3, VPS4B, NUP50, RNF182, RHNO1, DENND10, SKIL, RPS6KA6, WWC2, MTHFD2, MPZL1, ABHD17B, RIPK2, PRRC1, DSCC1, SLC37A3, STT3A, ZNF195, SMC6, MESD, RAD51, ARF3,
TTC3, TGIF1, NOC3L, SLC30A6, C1orf52, MIS18A, GMPS, ATP11C, TIGD2, TAF5, GTPBP4, TSPAN6, SNRPD1, DZIP1, EIF2S2, SPRING1, MTF2, NETO2, POLR3D, RPL15, OSTC, MASTL, RAE1, EXOSC9, KIAA0753,
PWWP2A, SMC3, NIPA2, GXYLT1, SUV39H2, CNOT9, RARS1, PGBD1, SRPK2, NDC1, CTH, AP3B1, CSTF3, SSR1, BRIX1, BRD7, METAP2, ELOVL6, AHCYL1, DIAPH3, SERP1, TM9SF2, PSMD5, RAB8A, SNX2,
BASP1, HMGCR, GID8, BORA, MREG, PGM2, VCF1, VPS33B, ATG12, DBR1, WDHD1, RPAP3, TOPBP1, MYO19, CDYL, TENT4B, FBXO45, OPN3, SUMO1, MEX3C, CCDC77, TMEM97, CCDC59, FLVCR1, CNN3,
ING2, CLINT1, HNRNPF, LARS1, GSKIP, CTPS1, CNNM2, JPT1, WIPF2, SMARCAD1, NAA35, KLHL9, RALGPS2, CSTF1, XRCC5, EXTL2, RBBP9, SERINC5, TDP1, ARL13B, GSTCD, MINPP1, NIFK, FBXO33, MARVELD2,
RIOK1, PIGM, KPNB1, PNPLA3, CSE1L, GTF2H3, AGBL5, TLCD1, TAF2, NRXN3, SPDL1, SF3A3, BLOC1S5, RUMY4, LZTFL1, CENPU, NXT2, MFAP1, SLC35F2, MND1, MSH3, SAMD15, RUMY1, RTKN2, ESF1,
TULP3, RARS2, PDCD2, MIS18BP1, RBM7, TSN, HAPLN1, ZUP1, TCTN3, CD2AP, CASK, PLRG1, ACTL6A, ADAM10, ZMYND8, MRPL3, ARID4B, RPS6KC1, S100PBP, CCDC138, B4GALT4, ZSCAN29, DUSP12, AAGAB, SREK1IP1
